Organism: Homo sapiens
Source: Harmonizome dataset HuBMAP ASCT+B Augmented with RNA-seq Coexpression
Set type: cell type
Association: gene-cell type associations from curated genetic association studies
Measurement: association by various assays and literature curation

Genes (20):
- AIF1 (allograft inflammatory factor 1)
- C1QA (complement C1q A chain)
- CD163 (CD163 molecule)
- CD68 (CD68 molecule)
- CLEC10A (C-type lectin domain containing 10A)
- CSF1R (colony stimulating factor 1 receptor)
- CYBB (cytochrome b-245 beta chain)
- FCER1G (Fc epsilon receptor Ig)
- FCGR3A (Fc gamma receptor IIIa)
- LILRB2 (leukocyte immunoglobulin like receptor B2)
- MPEG1 (macrophage expressed 1)
- MRC1 (mannose receptor C-type 1)
- MS4A4A (membrane spanning 4-domains A4A)
- MS4A6A (membrane spanning 4-domains A6A)
- MS4A7 (membrane spanning 4-domains A7)
- RNASE6 (ribonuclease A family member 6)
- SIGLEC1 (sialic acid binding Ig like lectin 1)
- SIGLEC9 (sialic acid binding Ig like lectin 9)
- TYROBP (transmembrane immune signaling adaptor TYROBP)
- VSIG4 (V-set and immunoglobulin domain containing 4)

Gene list: Pancreas_CT1_Macrophage
